Relations of Homo sapiens CTSL3P in curated interaction databases, through Pathway Commons

CTSL3P interacts with CTSL (IntAct/BioGRID) [PMID 26186194, 28514442, 33961781].